Gene list: Human betaherpesvirus 6B Parvovirus rep homolog (gene: U94)
Species: Homo sapiens
Database: Enrichr library Virus-Host PPI P-HIPSTer 2020
Set type: human proteins that interact, or are predicted to interact, with a virus or viral protein
Resource: http://phipster.org/

Genes (33):
APP, ATM, BRCA1, CDK2, CSNK2A1, CTNNB1, DAB2, EGFR, ELAVL1, ESR1, EZR, GRB2, HSP90AA1, MDM2, MSN, NPM1, PFAS, SFN, SHC1, SRC, STAT1, STAT3, SYVN1, U2AF2, UBD,
VCAM1, VCP, YWHAB, YWHAE, YWHAG, YWHAH, YWHAQ, YWHAZ
